Vicugna pacos: curated Gene Ontology annotations
Source: UniProt-GOA
Evidence codes: ISS sequence or structural similarity

NADH dehydrogenase (ubiquinone) activity (molecular function, GO:0008137)
- MT-ND4L (NADH-ubiquinone oxidoreductase chain 4L): enables, ISS

protein binding (molecular function, GO:0005515)
- TGFB1 (Transforming growth factor beta): enables, ISS

type I transforming growth factor beta receptor binding (molecular function, GO:0034713)
- TGFB1: enables, ISS

type II transforming growth factor beta receptor binding (molecular function, GO:0005114)
- TGFB1: enables, ISS

type III transforming growth factor beta receptor binding (molecular function, GO:0034714)
- TGFB1: enables, ISS

blood microparticle (cellular component, GO:0072562)
- TGFB1: located in, ISS

cell surface (cellular component, GO:0009986)
- TGFB1: located in, ISS

cytoplasm (cellular component, GO:0005737)
- TGFB1: located in, ISS
- RPL34 (Large ribosomal subunit protein eL34): located in, ISS

endoplasmic reticulum (cellular component, GO:0005783)
- RPL34: located in, ISS

extracellular region (cellular component, GO:0005576)
- TGFB1: located in, ISS

mitochondrial inner membrane (cellular component, GO:0005743)
- MT-CYB (Cytochrome b): located in, ISS
- MT-ND4L: located in, ISS
- COX6C (Cytochrome c oxidase subunit 6C): located in, ISS

nucleus (cellular component, GO:0005634)
- TGFB1: located in, ISS

proton-transporting ATP synthase complex (cellular component, GO:0045259)
- MT-ATP8 (ATP synthase protein 8): part of, ISS

respiratory chain complex I (cellular component, GO:0045271)
- MT-ND4L: part of, ISS

ATP biosynthetic process (biological process, GO:0006754)
- TGFB1: involved in, ISS

cell-cell junction organization (biological process, GO:0045216)
- TGFB1: involved in, ISS

cellular response to transforming growth factor beta stimulus (biological process, GO:0071560)
- TGFB1: involved in, ISS

chondrocyte differentiation (biological process, GO:0002062)
- TGFB1: involved in, ISS

extracellular matrix assembly (biological process, GO:0085029)
- TGFB1: involved in, ISS

extrinsic apoptotic signaling pathway (biological process, GO:0097191)
- TGFB1: involved in, ISS

hematopoietic progenitor cell differentiation (biological process, GO:0002244)
- TGFB1: involved in, ISS

hyaluronan catabolic process (biological process, GO:0030214)
- TGFB1: involved in, ISS

negative regulation of DNA-templated transcription (biological process, GO:0045892)
- TGFB1: involved in, ISS

negative regulation of blood vessel endothelial cell migration (biological process, GO:0043537)
- TGFB1: involved in, ISS

negative regulation of cell cycle (biological process, GO:0045786)
- TGFB1: involved in, ISS

negative regulation of cell growth (biological process, GO:0030308)
- TGFB1: involved in, ISS

negative regulation of cell population proliferation (biological process, GO:0008285)
- TGFB1: involved in, ISS

negative regulation of cell-cell adhesion mediated by cadherin (biological process, GO:2000048)
- TGFB1: involved in, ISS

negative regulation of epithelial cell proliferation (biological process, GO:0050680)
- TGFB1: involved in, ISS

negative regulation of fat cell differentiation (biological process, GO:0045599)
- TGFB1: involved in, ISS

negative regulation of gene expression (biological process, GO:0010629)
- TGFB1: involved in, ISS

negative regulation of hyaluronan biosynthetic process (biological process, GO:1900126)
- TGFB1: involved in, ISS

negative regulation of macrophage cytokine production (biological process, GO:0010936)
- TGFB1: involved in, ISS

negative regulation of myoblast differentiation (biological process, GO:0045662)
- TGFB1: involved in, ISS

negative regulation of skeletal muscle tissue development (biological process, GO:0048642)
- TGFB1: involved in, ISS

phosphate-containing compound metabolic process (biological process, GO:0006796)
- TGFB1: involved in, ISS

positive regulation of SMAD protein signal transduction (biological process, GO:0060391)
- TGFB1: involved in, ISS

positive regulation of blood vessel endothelial cell migration (biological process, GO:0043536)
- TGFB1: involved in, ISS

positive regulation of cell migration (biological process, GO:0030335)
- TGFB1: involved in, ISS

positive regulation of cell population proliferation (biological process, GO:0008284)
- TGFB1: involved in, ISS

positive regulation of chemotaxis (biological process, GO:0050921)
- TGFB1: involved in, ISS

positive regulation of collagen biosynthetic process (biological process, GO:0032967)
- TGFB1: involved in, ISS

positive regulation of epidermal growth factor receptor signaling pathway (biological process, GO:0045742)
- TGFB1: acts upstream of, ISS

positive regulation of epithelial to mesenchymal transition (biological process, GO:0010718)
- TGFB1: involved in, ISS

positive regulation of fibroblast migration (biological process, GO:0010763)
- TGFB1: involved in, ISS

positive regulation of interleukin-17 production (biological process, GO:0032740)
- TGFB1: involved in, ISS

positive regulation of isotype switching to IgA isotypes (biological process, GO:0048298)
- TGFB1: involved in, ISS

positive regulation of protein import into nucleus (biological process, GO:0042307)
- TGFB1: involved in, ISS

positive regulation of protein metabolic process (biological process, GO:0051247)
- TGFB1: involved in, ISS

positive regulation of protein-containing complex assembly (biological process, GO:0031334)
- TGFB1: involved in, ISS

positive regulation of superoxide anion generation (biological process, GO:0032930)
- TGFB1: involved in, ISS

positive regulation of transcription by RNA polymerase II (biological process, GO:0045944)
- TGFB1: involved in, ISS

receptor catabolic process (biological process, GO:0032801)
- TGFB1: involved in, ISS

response to cholesterol (biological process, GO:0070723)
- TGFB1: involved in, ISS

response to estradiol (biological process, GO:0032355)
- TGFB1: involved in, ISS

response to progesterone (biological process, GO:0032570)
- TGFB1: involved in, ISS

response to wounding (biological process, GO:0009611)
- TGFB1: involved in, ISS

salivary gland morphogenesis (biological process, GO:0007435)
- TGFB1: involved in, ISS

transforming growth factor beta receptor signaling pathway (biological process, GO:0007179)
- TGFB1: involved in, ISS
